LCMT1-AS1
Homo sapiens, Enrichr library lncHUB lncRNA Co-Expression

Set type: genes whose expression correlates most with the named gene across public RNA-seq samples
Resource: https://amp.pharm.mssm.edu/lnchub/

Genes (100):
FAM216A, SEC31B, HSH2D, WDFY2, CORO1A, TCEANC2, ZNF439, ATG16L2, CCL17, SPDYE9, CD38, ZNF660, CD33, CLCN6, CCDC62, RASSF2, RFXAP, CLIP2, TEC, PIK3R6, FNBP1, C20orf203, FCHSD2, ELMO1, NPIPB6,
ZNF333, DOCK2, GPATCH11, P2RY8, CLECL1, RNF220, LAT2, NCKAP1L, GOLGA8Q, GOLGA8N, NFE2, SPN, BTK, ARHGAP33, LPAR4, SUGP2, SYT11, SPDYE3, SPNS3, CELF2, SPDYE8, LRRC37B, PARVG, DGKG, GAPT,
GOLGA8K, NRROS, GOLGA8R, BAALC, ARMH1, PGBD4, ZEB2, CCDC88A, GAB3, TERF2, STRADA, S100Z, ATAT1, RASGRP2, EXOG, LINGO3, PSME3IP1, DNAJC18, GOLGA8O, ZNF70, ZNF804A, ASB3, ITGA4, RAB33A, SCHIP1,
CNTRL, WDFY4, LMO2, WAS, LYL1, ARHGEF6, FAM228B, GRK4, GOLGA8H, ANKLE1, ZNF346, FAM78A, INPP5D, IKZF1, BAHCC1, CHST12, SASH3, CLASP2, DOK3, SEPTIN6, CASTOR3P, CARMIL2, MAP4K1, PRKCB, NPIPB9
